microRNA set: negative regulation of DNA-templated transcription, elongation (GO:0032785)
Species: Homo sapiens
Database: miEAA, GO Annotations indirect mature

microRNAs (107):
hsa-miR-4689 hsa-miR-185-5p hsa-miR-4455 hsa-miR-17-5p hsa-miR-1827 hsa-miR-4436a hsa-miR-6721-5p hsa-miR-30b-5p hsa-miR-4747-5p hsa-miR-155-5p hsa-miR-6513-3p hsa-miR-4650-5p hsa-miR-5000-3p hsa-miR-30a-3p hsa-miR-19b-2-5p hsa-miR-6134 hsa-miR-92b-3p hsa-miR-744-3p hsa-miR-484 hsa-miR-30c-5p hsa-miR-3065-3p hsa-miR-6510-5p hsa-miR-3136-3p hsa-miR-6778-3p hsa-miR-4782-5p
hsa-miR-8055 hsa-miR-6733-3p hsa-miR-6879-5p hsa-miR-4423-5p hsa-miR-16-5p hsa-miR-6880-5p hsa-miR-6893-5p hsa-miR-6077 hsa-miR-320a-3p hsa-let-7e-5p hsa-miR-3677-5p hsa-miR-1224-5p hsa-miR-6808-5p hsa-miR-605-3p hsa-miR-875-3p hsa-miR-5004-5p hsa-miR-34a-5p hsa-miR-6792-5p hsa-miR-4725-5p hsa-miR-423-3p hsa-miR-6851-5p hsa-miR-4302 hsa-miR-3650 hsa-miR-8076 hsa-miR-6885-3p
hsa-miR-6514-5p hsa-miR-30a-5p hsa-miR-1299 hsa-miR-654-5p hsa-miR-4711-5p hsa-miR-149-5p hsa-miR-3689d hsa-miR-3915 hsa-miR-504-5p hsa-miR-3672 hsa-miR-4644 hsa-miR-6501-5p hsa-miR-361-3p hsa-miR-93-3p hsa-miR-5094 hsa-miR-4690-5p hsa-miR-7-5p hsa-miR-4802-5p hsa-miR-1229-3p hsa-miR-6165 hsa-miR-2467-3p hsa-miR-516b-5p hsa-miR-96-5p hsa-miR-663b hsa-miR-4722-5p
hsa-miR-7978 hsa-miR-940 hsa-miR-6858-5p hsa-miR-935 hsa-miR-7155-3p hsa-miR-4763-3p hsa-miR-30d-5p hsa-miR-324-3p hsa-miR-4306 hsa-miR-19b-1-5p hsa-miR-26b-5p hsa-miR-4751 hsa-miR-6871-3p hsa-miR-3163 hsa-miR-5196-5p hsa-miR-5706 hsa-miR-3910 hsa-miR-541-3p hsa-miR-129-5p hsa-miR-193b-3p hsa-miR-30e-5p hsa-miR-6864-3p hsa-miR-193a-3p hsa-miR-19a-5p hsa-miR-1207-5p
hsa-miR-218-5p hsa-miR-6128 hsa-miR-92a-3p hsa-miR-183-5p hsa-miR-9500 hsa-miR-5192 hsa-miR-331-3p
